5-CHLORO-[1,10]PHENANTHROLINE
Homo sapiens, DGIdb

Targets (4):
- BAZ2B (bromodomain adjacent to zinc finger domain 2B): DTC
- L3MBTL1 (L3MBTL histone methyl-lysine binding protein 1): DTC
- GLP1R (glucagon like peptide 1 receptor): DTC
- NR2E3 (nuclear receptor subfamily 2 group E member 3): DTC
